Organism: Rattus norvegicus
Source: miEAA, GO Annotations indirect mature

microRNAs (2):
rno-miR-141-3p, rno-miR-1-3p

microRNA set: DNA polymerase binding (GO:0070182)
